Organism: Homo sapiens
Source: Enrichr library GeDiPNet 2023
Set type: genes associated with a disease
Resource: http://gedipnet.bicnirrh.res.in/

Genes (31):
- AAAS (aladin WD repeat nucleoporin)
- AKT1 (AKT serine/threonine kinase 1)
- COG6 (component of oligomeric golgi complex 6)
- CTSC (cathepsin C)
- DKC1 (dyskerin pseudouridine synthase 1)
- DSG1 (desmoglein 1)
- FERMT1 (FERM domain containing kindlin 1)
- GJA1 (gap junction protein alpha 1)
- GJB2 (gap junction protein beta 2)
- GJB6 (gap junction protein beta 6)
- HPGD (15-hydroxyprostaglandin dehydrogenase)
- HRAS (HRas proto-oncogene, GTPase)
- KDSR (3-ketodihydrosphingosine reductase)
- KRT1 (keratin 1)
- KRT10 (keratin 10)
- KRT14 (keratin 14)
- KRT16 (keratin 16)
- KRT17 (keratin 17)
- KRT5 (keratin 5)
- KRT83 (keratin 83)
- KRT9 (keratin 9)
- MBTPS2 (membrane bound transcription factor peptidase, site 2)
- NECTIN1 (nectin cell adhesion molecule 1)
- PIGL (phosphatidylinositol glycan anchor biosynthesis class L)
- PIK3CA (phosphatidylinositol-4,5-bisphosphate 3-kinase catalytic subunit alpha)
- PLEC (plectin)
- PTEN (phosphatase and tensin homolog)
- SDR9C7 (short chain dehydrogenase/reductase family 9C member 7)
- TAT (tyrosine aminotransferase)
- TERT (telomerase reverse transcriptase)
- TGM1 (transglutaminase 1)

Gene set: Palmoplantar Keratosis
